Set: PMC4738716-3239167.f1.xlsx-ER PR HER2-signature-GeneSymbol ERBB2
Species: Homo sapiens
Database: Enrichr library Rummagene kinases
Study: PMC4738716
Set type: gene sets mined from supplementary tables of open-access papers
Resource: https://rummagene.com/

Genes (67):
ABLIM3, ALDH1L2, AMFR, ASAP2, BMPR1A, BRCC3, BRMS1L, CDC14B, CDC14C, CLEC2L, CMPK1, CNKSR3, DYNC1I1, ENDOD1, F7, FAM131B, FEZ2, FOXD4, FOXD4L1, FOXD4L3, FOXD4L4, FOXD4L5, FOXD4L6, HIP1, IL5RA,
INSYN2B, IRS1, KALRN, KHDRBS3, KLRG1, LDB2, LRRC66, LYSMD3, MAGEC2, MEIS2, MINAR1, MYRFL, NFASC, NKAPD1, OLFM1, OSCP1, PDGFA, PHACTR3, PKP2, PLEKHM1, PLP1, PPBP, PROS1, PUS7L, RAB11A,
RAB3C, RAP2A, RNASE2, RNASE3, RWDD4, SH3BGRL2, SIGLEC14, SIGLEC5, SLC35G2, SORD, SPTBN4, SRRM3, SSC5D, STOM, SUCNR1, TPM1, ZNF365
